Organism: Homo sapiens
Source: miEAA, miRPathDB GO Molecular function mature

microRNAs (1):
hsa-miR-26b-5p

microRNA set: inositol-145-trisphosphate 5-phosphatase activity
